cell gliding
Rattus norvegicus, Gene Ontology annotations

Cell motility that results in the smooth movement of a cell along a solid surface.

Identifier: GO:0071976
Synonyms: cell gliding motility
Parent terms: is a cell motility
Aspect: biological process
Evidence codes: ISO sequence orthology

Genes annotated directly (1):
- Myo1g (myosin IG): acts upstream of or within, ISO
